MP_ABNORMAL_CNS_SYNAPSE_FORMATION
Mus musculus, MSigDB 2026.2.Mm, Mammalian Phenotype Ontology

any anomaly in the process of generating the initial connections between an axon and effector tissue or neuron

Exact source: MP:0004996

Members (34):
Actl6b, Agrn, Arhgef5, Atp6v0a1, Bcl2l2, Cacng2, Cav1, Cc2d1a, Chrm1, Chrna7, Grid2, Hapln4, Ip6k3, Iqsec2, Kalrn, Klk8, Lrrtm4, Lzts1, Mecp2, Nexmif, Nlgn3, Nptn, Nrn1, Phyhipl, Pura,
Rem2, Shank1, Smc3, Srpx2, Stau1, Stau2, Syn1, Syn2, Tor1a
